# complement component C4b binding

Organism: Canis lupus familiaris
Source: Gene Ontology annotations
Aspect: molecular function
Evidence codes: IEA electronic annotation

Binding to a C4b product of the classical complement cascade.

Genes annotated directly (1):
- MASP2 (MBL associated serine protease 2): enables, IEA

Identifier: GO:0001855
Parent terms: is a opsonin binding; is a complement binding
